# RPL26L1

Organism: Homo sapiens
Source: Enrichr library BioPlex 2017
Set type: proteins that physically interact with the named protein or belong to its complex
Resource: http://bioplex.hms.harvard.edu/

Genes (93):
- BHLHA15 (basic helix-loop-helix family member a15)
- BYSL (bystin like)
- CCDC59 (coiled-coil domain containing 59)
- CDX1 (caudal type homeobox 1)
- CNBP (CCHC-type zinc finger nucleic acid binding protein)
- CPNE4 (copine 4)
- CRP (C-reactive protein)
- DDX31 (DEAD-box helicase 31)
- DGCR8 (DGCR8 microprocessor complex subunit)
- DHX8 (DEAH-box helicase 8)
- E4F1 (E4F transcription factor 1)
- EAF1 (ELL associated factor 1)
- FGF10 (fibroblast growth factor 10)
- FGF3 (fibroblast growth factor 3)
- FGF8 (fibroblast growth factor 8)
- FMR1NB (FMR1 neighbor)
- GPATCH4 (G-patch domain containing 4 (gene/pseudogene))
- H1-4 (H1.4 linker histone, cluster member)
- H1-6 (H1.6 linker histone, cluster member)
- H2AX (H2A.X variant histone)
- ILF2 (interleukin enhancer binding factor 2)
- KNOP1 (lysine rich nucleolar protein 1)
- MACROH2A2 (macroH2A.2 histone)
- MAGEB10 (MAGE family member B10)
- MAK16 (MAK16 homolog)
- MECP2 (methyl-CpG binding protein 2)
- MRPL47 (mitochondrial ribosomal protein L47)
- MRPS30 (mitochondrial ribosomal protein S30)
- NIFK (nucleolar protein interacting with the FHA domain of MKI67)
- NOL12 (nucleolar protein 12)
- NOP53 (NOP53 ribosome biogenesis factor)
- NPM1 (nucleophosmin 1)
- NSA2 (NSA2 ribosome biogenesis factor)
- NUCLEOLIN (nucleolin multifunctional protein)
- NXF2 (nuclear RNA export factor 2)
- PDGFB (platelet derived growth factor subunit B)
- PLEKHO1 (pleckstrin homology domain containing O1)
- PPAN (peter pan homolog)
- PRDM5 (PR/SET domain 5)
- PRR11 (proline rich 11)
- PUM3 (pumilio RNA binding family member 3)
- RBM34 (RNA binding motif protein 34)
- RBM4 (RNA binding motif protein 4)
- RBM4B (RNA binding motif protein 4B)
- RPF1 (ribosome production factor 1 homolog)
- RPL10A (ribosomal protein L10a)
- RPL13 (ribosomal protein L13)
- RPL14 (ribosomal protein L14)
- RPL18 (ribosomal protein L18)
- RPL28 (ribosomal protein L28)
- RPL30 (ribosomal protein L30)
- RPL37A (ribosomal protein L37a)
- RPL6 (ribosomal protein L6)
- RPL7 (ribosomal protein L7)
- RPL8 (ribosomal protein L8)
- RPL9 (ribosomal protein L9)
- RPS11 (ribosomal protein S11)
- RPS14 (ribosomal protein S14)
- RPS2 (ribosomal protein S2)
- RPS7 (ribosomal protein S7)
- RPS8 (ribosomal protein S8)
- RPSA (ribosomal protein SA)
- RRP8 (ribosomal RNA processing 8)
- RSBN1 (round spermatid basic protein 1)
- SART3 (spliceosome associated factor 3, U4/U6 recycling protein)
- SRP68 (signal recognition particle 68)
- STAU1 (staufen double-stranded RNA binding protein 1)
- SYNCRIP (synaptotagmin binding cytoplasmic RNA interacting protein)
- THAP7 (THAP domain containing 7)
- TRA2A (transformer 2 alpha homolog)
- TRMT10B (tRNA methyltransferase 10B)
- WDR46 (WD repeat domain 46)
- ZBTB38 (zinc finger and BTB domain containing 38)
- ZBTB48 (zinc finger and BTB domain containing 48)
- ZC3H3 (zinc finger CCCH-type containing 3)
- ZC3H8 (zinc finger CCCH-type containing 8)
- ZC3HAV1 (zinc finger CCCH-type containing, antiviral 1)
- ZCRB1 (zinc finger CCHC-type and RNA binding motif containing 1)
- ZNF169 (zinc finger protein 169)
- ZNF22 (zinc finger protein 22)
- ZNF274 (zinc finger protein 274)
- ZNF286A (zinc finger protein 286A)
- ZNF317 (zinc finger protein 317)
- ZNF324B (zinc finger protein 324B)
- ZNF490 (zinc finger protein 490)
- ZNF501 (zinc finger protein 501)
- ZNF512 (zinc finger protein 512)
- ZNF692 (zinc finger protein 692)
- ZNF71 (zinc finger protein 71)
- ZRANB2 (zinc finger RANBP2-type containing 2)
- ZRSR2 (zinc finger CCCH-type, RNA binding motif and serine/arginine rich 2)
- ZSCAN26 (zinc finger and SCAN domain containing 26)
- ZSCAN31 (zinc finger and SCAN domain containing 31)
